Transcription factor: Pou1f1 (POU domain, class 1, transcription factor 1)
Species: Mus musculus
Database: DoRothEA, low-confidence levels D and E
Confidence scale: A (highest, curated) to E (lowest, predicted from motifs or co-expression)

Confidence E, positive mode of regulation (799):
1110004F10Rik, 1700013H16Rik, 1700040F15Rik, 2300009A05Rik, 3830403N18Rik, 4930590J08Rik, 6820408C15Rik, A830018L16Rik, Abcb5, Abcg3, Abhd5, Abi1, Abi3bp, Acacb, Acat1, Acbd6, Acmsd, Acvr1c, Adam2, Adam30, Adam32, Adamts13, Adgrl2, Adgrv1, Adh6b,
Adnp, Adtrp, Aggf1, Ahcy, Aimp1, Ak6, Ak9, Aldh8a1, Alkbh8, Alpk2, Amigo3, Ampd3, Ank1, Ank3, Anks1b, Anks4b, Arhgap12, Arhgap15, Arhgap17, Arhgap19, Arhgap21, Arhgap32, Arhgef25, Arid2, Arl5a,
Arl6ip6, Armh2, Arpp21, Ascl3, Atf7ip, Atp6v1e2, Atrnl1, Atxn7, AW554918, Axdnd1, Banf1, Bbs9, BC035947, Bcas3, Bdkrb1, Bend6, Bhlhb9, Bicd1, Bivm, Blcap, Blnk, Bloc1s5, Bmi1, Bptf, Brcc3,
Brd4, Bspry, Btbd8, C1galt1c1, C1qtnf6, C1qtnf7, C2cd2, Ca1, Cabs1, Cacna1d, Calhm4, Camk4, Caml, Camp, Caps2, Catsperg1, Catsperg2, Cbfa2t3, Cblif, Ccdc122, Ccdc152, Ccdc178, Ccdc182, Ccdc80, Ccdc90b,
Ccer2, Cd163, Cd1d1, Cd1d2, Cd27, Cd320, Cdc42ep3, Cdc50b, Cdh12, Cdh20, Cdh8, Cdk2, Cdx2, Cep128, Cep290, Cep44, Cep97, Ces5a, Cga, Chd1, Chd2, Chd9, Chmp4b, Chmp7, Cic,
Cip2a, Cirbp, Clasp1, Clasp2, Clca2, Cldn14, Clec4e, Clec4f, Clrn3, Clstn2, Cmklr2, Cnbd2, Cnnm4, Cnot12, Cntn5, Col17a1, Col25a1, Col4a5, Col6a3, Colec11, Colq, Commd3, Cox17, Cpb2, Cps1,
Crocc, Csad, Csf3, Csn1s1, Cspp1, Cstf2t, Ctif, Ctss, Cwf19l2, Cyld, Cyp2c55, Dach2, Dapk1, Dapk3, Dazl, Dctn1, Dctpp1, Ddc, Ddx39a, Ddx59, Ddx6, Ddx60, Dedd, Defb21, Dennd1a,
Dennd1c, Dennd4c, Dgka, Dgkd, Dhx57, Diaph1, Dicer1, Dip2a, Dis3l2, Dkk2, Dlx1, Dmac2l, Dmbt1, Dmd, Dnah12, Dnah3, Dnm3, Dnmbp, Dock5, Dock9, Dpf3, Dqx1, Drc7, Dse, Dus3l,
Dynlt1a, Dynlt1b, Dynlt1c, Dynlt1f, Dzank1, Dzip1, Ebf1, Ebna1bp2, Ecpas, Efcab6, Egflam, Egr2, Ehf, Eif2ak4, Eif3h, Eif4g3, Elf2, Elf3, Endou, Eogt, Epb41l3, Epb41l4a, Eprs1, Ercc2, Ercc5,
Esr2, Etl4, Evi2, Evi2b, Eya1, Eya2, Fa2h, Fam110a, Fam184a, Fam3b, Fap, Fbh1, Fbxo11, Fbxo24, Fbxo47, Fbxw10, Fchsd1, Fcrl1, Fem1a, Fem1al, Fez1, Fgfr2, Fgr, Fibin, Fkbp1b,
Foxo3, Fras1, Frmd3, Fryl, Fyb1, Fzd8, Gal3st1, Galnt4, Gap43, Gapvd1, Garin5b, Gas7, Gcm1, Gcnt2, Gcsh, Gh, Ghr, Ghrhr, Ghrl, Glod4, Glrx3, Gls2, Glyatl3, Gnas, Gnrh1,
Golga1, Gpatch1, Gpatch2l, Gpcpd1, Gpr171, Gpr18, Gpr19, Grb10, Grin3a, Grip1, Grm1, Grm5, Grwd1, Gtf2a1l, Gtf2ird2, Gtpbp1, H2ac19, H2ac20, H2ac25, H2ap, H2bc14, H2bc21, H2bc3, H3c11, Habp2,
Haus6, Hcrt, Heatr5a, Helz, Hemgn, Hfm1, Hif1a, Hmgn5, Hmx2, Hnf1b, Homer3, Hormad2, Hoxa10, Hoxa3, Hoxd11, Hoxd8, Hp, Hpcal1, Hspa2, Hus1, Iars1, Id2, Ifnk, Igsf10, Iho1,
Ikzf2, Il2rb, Il36a, Ing1, Inpp4b, Insig2, Insm1, Insyn2b, Ints6, Ints6l, Irx2, Itga4, Itprip, Jag1, Jag2, Jmjd1c, Kash5, Kcne4, Kcnip1, Kcnip4, Kcnn3, Kcnt2, Kctd14, Kdm1b, Kdm2b,
Kif2b, Kif6, Klhl13, Klhl2, Klhl3, Klhl9, Kmt2e, Kng1, Kng2, Krt26, Krt35, Krtap14, Krtap29-1, Krtap7-1, Large1, Larp4, Lca5l, Lcp2, Lipa, Lipg, Lipi, Lipt1, Lmo3, Lpl, Lpp,
Lrch3, Lrch4, Lrfn5, Lrp4, Lrrc37a, Lrrc52, Lrrc61, Lrrc7, Lsm3, Ly86, Lyn, Magel2, Magi1, Magohb, Maob, Map2k5, Map3k14, Map3k2, Map3k8, Map4k4, Marchf1, Matn2, Meis2, Mepce, Mfhas1,
Mia2, Mid1, Mid1ip1, Mmp2, Morc4, Morn5, Mov10, Mpdz, Mphosph8, Mras, Mrpl30, Mrps18a, Ms4a14, Mta2, Mtmr1, Mtmr6, Mtss1, Mustn1, Mvb12b, Mypop, Myt1, N4bp3, Naaladl2, Nadk, Narf,
Nck1, Nckap1, Nckap5, Ndp, Ndst2, Ndufa6, Ndufa9, Neb, Necab1, Nedd4l, Neil1, Neto1, Nf1, Nfia, Nhlh1, Nipbl, Nlrp6, Nme9, Nol4, Noto, Nrl, Nrxn1, Nsun7, Nt5c3, Nub1,
Nutm2, Nxf2, Nxf7, Odad2, Or10c1, Or13g1, Or2h1, Or2h1b, Or2h2b, Or2h2c, Or4f15, Or51v14, Or51v8, Or52e8, Or52e8b, Or5ar1, Or5d14, Or5d36, Or5k1, Or5k1b, Or5p50, Or5p51, Or5p58, Or5p59, Or5p6,
Or5p60, Or5p61, Or5p62, Or5p63, Or5p64, Or5p66, Or5p67, Or5p68, Or5p69, Or5p70, Or5p72, Or5p73, Or5p76, Or5p78, Or5p79, Or5p81, Or5v1, Or5v1b, Or6c65, Or8i2, Osbpl1a, Ostc, Otp, Ovch2, Ovol2,
Oxr1, Pak3, Pank4, Pappa2, Pax2, Pax7, Paxbp1, Pbk, Pcdh1, Pcdhga1, Pcdhga3, Pcdhga5, Pclo, Pcyt1b, Pdcd1lg2, Pde2a, Pde3a, Pde4a, Pde4b, Pdlim1, Pds5b, Pdzrn3, Pdzrn4, Pecam1, Pex11b,
Pgap4, Pgf, Pgr, Phf23, Phf24, Piezo2, Pkd1l1, Pkig, Pla2g4a, Pla2g5, Plcz1, Pld1, Plekhg2, Plekhs1, Plk5, Plppr2, Pmaip1, Pmel, Pnpla5, Poc1b, Polm, Polr1b, Polr2a, Pomgnt2, Popdc2,
Pot1a, Pot1b, Pou2f1, Pou6f1, Pparg, Ppef1, Ppie, Ppip5k1, Ppp1r13b, Ppp2r2b, Ppp4r3b, Prdm10, Prdx5, Prickle1, Prkrip1, Prl, Prr15l, Prrc2a, Psmb4, Psme3ip1, Psmg4, Ptpn12, Ptpn4, Ptprh, Ptprn2,
Pum3, Qtgal, Rab4b, Rabgap1l, Ralgapb, Ranbp9, Rapgef5, Rasa4, Raver2, Rbbp6, Rbck1, Rcan3, Rchy1, Rdh13, Ren1, Rexo1, Rftn2, Rfxap, Rgs3, Rif1, Rims1, Rin2, Rin3, Riok3, Rmnd1,
Rnase9, Rnf111, Rnf146, Rnf169, Rnf2, Robo1, Rps19bp1, Rras, Rras2, Rrn3, Rsph10b, Rtkn2, Rtl3, Rtn4, Rtn4rl2, Rttn, Runx1, Ryr2, Sack1f, Sall3, Samd7, Saraf, Sat2, Sdk1, Sec16b,
Sec23a, Sema4a, Sema6a, Sftpc, Sfxn3, Sh3bgrl, Sh3gl2, Sh3gl3, Sh3yl1, Shb, Shoc1, Shprh, Shroom2, Siah3, Slc14a1, Slc1a5, Slc20a2, Slc25a13, Slc26a8, Slc2a6, Slc36a4, Slc39a13, Slc46a3, Slc4a4, Slc71a2,
Slc9a9, Slitrk2, Slx, Slxl1, Sly, Smad2, Smad3, Smarcc1, Snai2, Snai3, Sntg1, Snx12, Son, Spats2l, Spidr, Spin2d, Spin2e, Spin2f, Spin2g, Spink2, Spmip8, Sptbn1, Srebf2, Srp68, Srprb,
Ssty1, Ssty2, St8sia3, Stap1, Stxbp6, Sucnr1, Sumo2, Svop, Sycp2, Sycp3, Syne1, Syt3, Sytl2, Taar9, Tacc2, Taf9, Tafa2, Tanc2, Taok1, Tas2r104, Tas2r105, Tas2r106, Tas2r107, Tas2r114, Tas2r120,
Tas2r136, Tas2r137, Tax1bp1, Tbc1d5, Tcf12, Tcf4, Tchh, Tcp11x2, Tdrd1, Tead1, Tef, Tenm4, Tesk2, Tex36, Tfap2a, Tgif1, Themis, Timd4, Tipin, Tjap1, Tle4, Tln2, Tmc5, Tmem100, Tmem161b,
Tmem168, Tmem259, Tmem74, Tmprss6, Tnc, Tnfaip8, Tnfrsf19, Tnfsf18, Tnni1, Tnrc6b, Tnrc6c, Tomm70a, Tpte, Trdn, Trhr, Trim2, Trim40, Triqk, Trmt112, Trpc4ap, Trpc7, Tshb, Tspan13, Tspan31, Tspan32,
Ttc5, Ttll7, Tubgcp5, Tut1, Txlna, Ube2s, Ubr2, Upk1b, Uqcc1, Urgcp, Usp34, Vangl1, Vdr, Vps36, Wdr17, Wdr27, Wdr44, Wfdc8, Wrap73, Wrn, Xcr1, Xlr, Ybx3, Yipf1, Yme1l1,
Zbtb9, Zc3h11a, Zcwpw1, Zdhhc5, Zeb1, Zfat, Zfhx4, Zfp169, Zfp354c, Zfp428, Zfp462, Zfp488, Zfp532, Zfp59, Zfp60, Zfp607a, Zfp607b, Zfp626, Zfp78, Zfp850, Zic4, Zmiz2, Zmpste24, Zscan20
